cellular response to peptide hormone stimulus
Canis lupus familiaris, Gene Ontology annotations

Any process that results in a change in state or activity of a cell (in terms of movement, secretion, enzyme production, gene expression, etc.) as a result of a peptide hormone stimulus. A peptide hormone is any of a class of peptides that are secreted into the blood stream and have endocrine functions in living animals.

Identifier: GO:0071375
Synonyms: cellular response to polypeptide hormone stimulus
Parent terms: is a cellular response to hormone stimulus; is a response to peptide hormone; is a cellular response to nitrogen compound; is a cellular response to oxygen-containing compound
Child terms with annotated genes: cellular response to insulin stimulus (77); cellular response to luteinizing hormone stimulus (3); cellular response to corticotropin-releasing hormone stimulus (8); cellular response to glucagon stimulus (7); cellular response to growth hormone stimulus (12); cellular response to gonadotropin-releasing hormone (4); cellular response to vasopressin (1); cellular response to angiotensin (12); cellular response to thyrotropin-releasing hormone (1); cellular response to insulin-like growth factor stimulus (2)
Aspect: biological process
Evidence codes: IBA biological aspect of ancestor; IEA electronic annotation

Genes annotated directly (3):
- CYP11B1 (cytochrome P450 family 11 subfamily B member 1): involved in, IBA; IEA
- CYP27C1 (cytochrome P450 family 27 subfamily C member 1): involved in, IBA; IEA
- CYP11A1 (cytochrome P450 family 11 subfamily A member 1): involved in, IBA; IEA

Genes annotated directly: involved in, IEA (6):
CAV1, CYP24A1, CYP27A1, CYP27B1, GPER1, ZFP36L1

Further genes annotated to more specific terms (123):
- A0A8I3P898
- A1BG (alpha-1-B glycoprotein)
- ACE (angiotensin I converting enzyme)
- ACTN2 (actinin alpha 2)
- ADCY6 (adenylate cyclase 6)
- AGT (angiotensinogen)
- AGTR1 (angiotensin II receptor type 1)
- AGTR2 (angiotensin II receptor type 2)
- AHCYL1 (adenosylhomocysteinase like 1)
- AKT3 (AKT serine/threonine kinase 3)
- APC (APC regulator of WNT signaling pathway)
- APPL1 (adaptor protein, phosphotyrosine interacting with PH domain and leucine zipper 1)
- BGLAP (bone gamma-carboxyglutamate protein)
- C2CD5 (C2 calcium dependent domain containing 5)
- CAMK2A (calcium/calmodulin dependent protein kinase II alpha)
- CAPN10 (calpain 10)
- CAV2 (caveolin 2)
- CRHBP (corticotropin releasing hormone binding protein)
- CRHR1 (corticotropin releasing hormone receptor 1)
- CRHR2 (corticotropin releasing hormone receptor 2)
- CSF2RA (colony stimulating factor 2 receptor subunit alpha)
- DENND4C (DENN domain containing 4C)
- DNAI1 (dynein axonemal intermediate chain 1)
- EDN1 (endothelin 1)
- EDNRA (endothelin receptor type A)
- EPRS1 (glutamyl-prolyl-tRNA synthetase 1)
- FER (FER tyrosine kinase)
- FOXC2 (forkhead box C2)
- FOXO1 (forkhead box O1)
- FOXO4 (forkhead box O4)
- GCG (glucagon)
- GCGR (glucagon receptor)
- GH1 (growth hormone 1)
- GHR (growth hormone receptor)
- GLP1R (glucagon like peptide 1 receptor)
- GLP2R (glucagon like peptide 2 receptor)
- GNAS (GNAS complex locus)
- GNRHR (gonadotropin releasing hormone receptor)
- GOT1 (glutamic-oxaloacetic transaminase 1)
- GPLD1 (glycosylphosphatidylinositol specific phospholipase D1)
- GPR173 (G protein-coupled receptor 173)
- GRB10 (growth factor receptor bound protein 10)
- GRB14 (growth factor receptor bound protein 14)
- GSK3A (glycogen synthase kinase 3 alpha)
- GSK3B (glycogen synthase kinase 3 beta)
- HRAS (HRas proto-oncogene, GTPase)
- IGF1R (insulin like growth factor 1 receptor)
- INHBB (inhibin subunit beta B)
- INPP5K (inositol polyphosphate-5-phosphatase K)
- INS (insulin)
- INSIG1 (insulin induced gene 1)
- INSIG2 (insulin induced gene 2)
- INSR (insulin receptor)
- INSRR (insulin receptor related receptor)
- IRS1 (insulin receptor substrate 1)
- IRS2 (insulin receptor substrate 2)
- IRS4 (insulin receptor substrate 4)
- JAK1 (Janus kinase 1)
- JAK2 (Janus kinase 2)
- JAK3 (Janus kinase 3)
- LHCGR (luteinizing hormone/choriogonadotropin receptor)
- LOC100686341 (granulocyte-macrophage colony-stimulating factor receptor subunit alpha-like)
- LOC100856339 (phosphatidylinositol 3-kinase regulatory subunit gamma)
- LPIN1 (lipin 1)
- LPIN2 (lipin 2)
- LPIN3 (lipin 3)
- MAPK1 (mitogen-activated protein kinase 1)
- MAS1 (MAS1 proto-oncogene, G protein-coupled receptor)
- MTCL2 (microtubule crosslinking factor 2)
- MTOR (mechanistic target of rapamycin kinase)
- NDEL1 (nudE neurodevelopment protein 1 like 1)
- NR4A1 (nuclear receptor subfamily 4 group A member 1)
- NR4A2 (nuclear receptor subfamily 4 group A member 2)
- NR4A3 (nuclear receptor subfamily 4 group A member 3)
- OTOP1 (otopetrin 1)
- PARP1 (poly(ADP-ribose) polymerase 1)
- PCK1 (phosphoenolpyruvate carboxykinase 1)
- PCK2 (phosphoenolpyruvate carboxykinase 2, mitochondrial)
- PDK2 (pyruvate dehydrogenase kinase 2)
- PDK4 (pyruvate dehydrogenase kinase 4)
- PDPK1 (3-phosphoinositide dependent protein kinase 1)
- PIK3R1 (phosphoinositide-3-kinase regulatory subunit 1)
- PIK3R2 (phosphoinositide-3-kinase regulatory subunit 2)
- PKLR (pyruvate kinase L/R)
- PKM (pyruvate kinase M1/2)
- POU4F2 (POU class 4 homeobox 2)
- PPARG (peroxisome proliferator activated receptor gamma)
- PRKACA (protein kinase cAMP-activated catalytic subunit alpha)
- PRKAR1A (protein kinase cAMP-dependent type I regulatory subunit alpha)
- PRKCD (protein kinase C delta)
- PRKCI (protein kinase C iota)
- PRKCZ (protein kinase C zeta)
- RAB10 (RAB10, member RAS oncogene family)
- RAB13 (RAB13, member RAS oncogene family)
- RAB31 (RAB31, member RAS oncogene family)
- RAB8A (RAB8A, member RAS oncogene family)
- RAF1 (Raf-1 proto-oncogene, serine/threonine kinase)
- RARA (retinoic acid receptor alpha)
- RARB (retinoic acid receptor beta)
- RARG (retinoic acid receptor gamma)
- RARRES2 (retinoic acid receptor responder 2)
- RELA (RELA proto-oncogene, NF-kB subunit)
- RPS6KB1 (ribosomal protein S6 kinase B1)
- SHC1 (SHC adaptor protein 1)
- SLC25A33 (solute carrier family 25 member 33)
- SLC2A4 (solute carrier family 2 member 4)
- SLC30A10 (solute carrier family 30 member 10)
- SOCS7 (suppressor of cytokine signaling 7)
- SOS1 (SOS Ras/Rac guanine nucleotide exchange factor 1)
- SOS2 (SOS Ras/Rho guanine nucleotide exchange factor 2)
- STAT3 (signal transducer and activator of transcription 3)
- STAT5A (signal transducer and activator of transcription 5A)
- STAT6 (signal transducer and activator of transcription 6)
- STXBP4 (syntaxin binding protein 4)
- SYAP1 (synapse associated protein 1)
- TBC1D4 (TBC1 domain family member 4)
- TRARG1 (trafficking regulator of GLUT4 (SLC2A4) 1)
- TRIB3 (tribbles pseudokinase 3)
- TSHR (thyroid stimulating hormone receptor)
- TYK2 (tyrosine kinase 2)
- USF1 (upstream transcription factor 1)
- ZDHHC7 (zinc finger DHHC-type palmitoyltransferase 7)
- ZNF106 (zinc finger protein 106)
